Organism: Homo sapiens
Source: miEAA, GO Annotations indirect mature

microRNAs (150):
hsa-miR-302c-3p hsa-miR-454-3p hsa-miR-302a-3p hsa-miR-375-3p hsa-miR-379-5p hsa-miR-377-5p hsa-miR-3915 hsa-miR-128-3p hsa-miR-4726-5p hsa-miR-365b-5p hsa-miR-4751 hsa-miR-6847-5p hsa-miR-302d-3p hsa-miR-653-5p hsa-miR-619-3p hsa-miR-5693 hsa-miR-520e-3p hsa-miR-6715b-5p hsa-miR-4257 hsa-miR-650 hsa-miR-6086 hsa-miR-519b-3p hsa-miR-484 hsa-miR-6809-5p hsa-miR-615-3p
hsa-miR-4775 hsa-miR-219b-3p hsa-miR-339-5p hsa-miR-555 hsa-miR-223-3p hsa-miR-6511a-5p hsa-miR-508-5p hsa-miR-5582-5p hsa-miR-4668-5p hsa-miR-3123 hsa-miR-6807-5p hsa-miR-4269 hsa-miR-21-5p hsa-miR-4670-3p hsa-miR-363-3p hsa-miR-520a-3p hsa-miR-365a-5p hsa-miR-1303 hsa-miR-205-3p hsa-miR-4799-5p hsa-miR-302f hsa-miR-6077 hsa-miR-4295 hsa-miR-519a-3p hsa-miR-8485
hsa-miR-1225-3p hsa-miR-1253 hsa-miR-3928-3p hsa-miR-15b-5p hsa-miR-6779-3p hsa-miR-6499-3p hsa-miR-4475 hsa-miR-92a-3p hsa-miR-6770-5p hsa-miR-520c-3p hsa-miR-4673 hsa-miR-3666 hsa-miR-130a-3p hsa-miR-7703 hsa-miR-6893-5p hsa-miR-874-3p hsa-miR-7-5p hsa-miR-3925-5p hsa-miR-301a-3p hsa-miR-7161-5p hsa-miR-3612 hsa-miR-367-3p hsa-miR-7851-3p hsa-miR-1301-3p hsa-miR-32-5p
hsa-miR-665 hsa-miR-6516-5p hsa-miR-3942-3p hsa-miR-301b-3p hsa-miR-3681-3p hsa-miR-4755-3p hsa-miR-940 hsa-miR-25-3p hsa-miR-708-5p hsa-miR-302e hsa-miR-125b-5p hsa-miR-373-3p hsa-let-7a-5p hsa-miR-1827 hsa-miR-455-3p hsa-miR-4645-5p hsa-miR-15a-5p hsa-miR-4284 hsa-miR-4695-5p hsa-miR-2467-3p hsa-miR-409-3p hsa-miR-95-5p hsa-miR-4703-5p hsa-miR-580-3p hsa-miR-221-5p
hsa-miR-93-3p hsa-miR-302b-3p hsa-miR-1225-5p hsa-miR-4451 hsa-miR-129-1-3p hsa-miR-24-3p hsa-miR-1229-5p hsa-miR-424-5p hsa-miR-4696 hsa-miR-497-5p hsa-miR-4640-5p hsa-miR-335-5p hsa-miR-4650-3p hsa-miR-3189-3p hsa-miR-8073 hsa-miR-216b-5p hsa-miR-372-3p hsa-miR-520b-3p hsa-miR-4436b-5p hsa-miR-488-3p hsa-miR-6838-5p hsa-miR-195-5p hsa-miR-129-2-3p hsa-miR-193b-3p hsa-miR-6840-3p
hsa-miR-4536-5p hsa-miR-1910-3p hsa-miR-3942-5p hsa-miR-4722-5p hsa-miR-6808-5p hsa-miR-577 hsa-miR-520d-3p hsa-miR-6895-5p hsa-miR-4687-5p hsa-miR-548u hsa-miR-103a-3p hsa-miR-6079 hsa-miR-519c-3p hsa-miR-30b-5p hsa-miR-31-5p hsa-miR-216a-3p hsa-miR-149-5p hsa-miR-4768-3p hsa-miR-92b-3p hsa-miR-130b-3p hsa-miR-3128 hsa-miR-3529-5p hsa-miR-1972 hsa-miR-16-5p hsa-miR-4325

microRNA set: negative regulation of ATP biosynthetic process (GO:2001170)
